Organism: Sus scrofa
Source: Gene Ontology annotations
Aspect: biological process
Evidence codes: IEA electronic annotation

Genes annotated directly (1):
- CDK1 (cyclin dependent kinase 1): involved in, IEA

GO term: positive regulation of mitochondrial ATP synthesis coupled electron transport
Any process that activates or increases the frequency, rate or extent of mitochondrial ATP synthesis coupled electron transport.
Identifier: GO:1905448
Synonyms: up regulation of mitochondrial ATP synthesis coupled electron transport; up-regulation of mitochondrial ATP synthesis coupled electron transport; upregulation of mitochondrial ATP synthesis coupled electron transport
Parent terms: is a positive regulation of metabolic process; is a regulation of mitochondrial ATP synthesis coupled electron transport
Regulates: positively regulates mitochondrial ATP synthesis coupled electron transport
